Organism: Danio rerio
Source: ZFIN single-gene phenotypes, by affected structure or process
Aspect: biological process

Genes whose perturbation gives this phenotype (5):
- dync2h1 (dynein cytoplasmic 2 heavy chain 1): (disrupted) WT + MO1-dync2h1 ZDB-PUB-090601-13
- dync2i2 (dynein 2 intermediate chain 2): (disrupted) WT + MO1-dync2i2 ZDB-PUB-090601-13
- dync2li1 (dynein, cytoplasmic 2, light intermediate chain 1): (disrupted) WT + MO1-dync2li1 ZDB-PUB-090601-13
- ift57: (disrupted) ift57<hi3417Tg/hi3417Tg> ZDB-PUB-080527-11
- ift88: (disrupted) ift88<tz288/tz288> ZDB-PUB-080527-11

Phenotype: intraciliary transport
The bidirectional movement of large protein complexes along microtubules within a cilium, mediated by motor proteins.
Identifier: GO:0042073
Synonyms: intraflagellar transport; intraflagellar transport involved in cilium organization; intraflagellar transport involved in microtubule-based flagellum organisation
Parent terms: is a transport along microtubule; part of cilium organization
